Organism: Mus musculus
Source: MSigDB 2026.2.Mm, Mammalian Phenotype Ontology

Members (99):
- Abcg5 (ATP binding cassette subfamily G member 5)
- Add1 (adducin 1)
- Add2 (adducin 2)
- Ahsp (alpha hemoglobin stabilizing protein)
- Ank1 (ankyrin 1, erythroid)
- Atad5 (ATPase family, AAA domain containing 5)
- Atp4a (ATPase, H+/K+ exchanging, gastric, alpha polypeptide)
- Blm (Bloom syndrome, RecQ like helicase)
- Bnip3l (BCL2/adenovirus E1B interacting protein 3-like)
- Bpgm (2,3-bisphosphoglycerate mutase)
- C1ql4 (complement component 1, q subcomponent-like 4)
- Cbfa2t3 (CBFA2/RUNX1 translocation partner 3)
- Cd47 (CD47 antigen (Rh-related antigen, integrin-associated signal transducer))
- Cd59a (CD59a antigen)
- Cd59b (CD59b antigen)
- Cdk5rap2 (CDK5 regulatory subunit associated protein 2)
- Cfh (complement component factor h)
- Chordc1 (cysteine and histidine rich domain containing 1)
- Dck (deoxycytidine kinase)
- Dmtn (dematin actin binding protein)
- E2f4 (E2F transcription factor 4)
- Epb41 (erythrocyte membrane protein band 4.1)
- Epb42 (erythrocyte membrane protein band 4.2)
- Exoc6 (exocyst complex component 6)
- Fancl (Fanconi anemia, complementation group L)
- Fbxo7 (F-box protein 7)
- Fech (ferrochelatase)
- Flvcr1 (feline leukemia virus subgroup C cellular receptor 1)
- Foxo3 (forkhead box O3)
- Foxp3 (forkhead box P3)
- Ggct (gamma-glutamyl cyclotransferase)
- Gpi1 (glucose-6-phosphate isomerase 1)
- Gprc5c (G protein-coupled receptor, family C, group 5, member C)
- Gt(ROSA)26Sor (gene trap ROSA 26, Philippe Soriano)
- Hba-a1 (hemoglobin alpha, adult chain 1)
- Hk1 (hexokinase 1)
- Hyal2 (hyaluronoglucosaminidase 2)
- Ikzf1 (IKAROS family zinc finger 1)
- Il2 (interleukin 2)
- Itgb3 (integrin beta 3)
- Kel (Kell metallo-endopeptidase)
- Kitl (kit ligand)
- Klf3 (Kruppel-like transcription factor 3 (basic))
- Lama4 (laminin, alpha 4)
- Lcat (lecithin cholesterol acyltransferase)
- Ldha (lactate dehydrogenase A)
- Lgmn (legumain)
- Lig1 (ligase I, DNA, ATP-dependent)
- Man2a1 (mannosidase 2, alpha 1)
- Mcm3 (minichromosome maintenance complex component 3)
- Mcm4 (minichromosome maintenance complex component 4)
- Mfsd2b (MFSD2 lysolipid transporter B, sphingolipid)
- Mgat2 (mannoside acetylglucosaminyltransferase 2)
- Mir144 (microRNA 144)
- Mir451a (microRNA 451a)
- Myb (Myb proto-oncogene, transcription factor)
- Myo1e (myosin IE)
- Nckap1l (NCK associated protein 1 like)
- Nfe2l2 (nuclear factor, erythroid derived 2, like 2)
- Nmnat3 (nicotinamide nucleotide adenylyltransferase 3)
- Npm1 (nucleophosmin 1)
- Pbx4 (pre B cell leukemia homeobox 4)
- Pfkm (phosphofructokinase, muscle)
- Piezo1 (piezo-type mechanosensitive ion channel component 1)
- Pklr (pyruvate kinase liver and red blood cell)
- Plek2 (pleckstrin 2)
- Prdx1 (peroxiredoxin 1)
- Prdx2 (peroxiredoxin 2)
- Prkaa1 (protein kinase, AMP-activated, alpha 1 catalytic subunit)
- Prkab1 (protein kinase, AMP-activated, beta 1 non-catalytic subunit)
- Prkag1 (protein kinase, AMP-activated, gamma 1 non-catalytic subunit)
- Prkg1 (protein kinase, cGMP-dependent, type I)
- Pura (purine rich element binding protein A)
- Rasa3 (RAS p21 protein activator 3)
- Rhbdf1 (rhomboid 5 homolog 1)
- Rps19 (ribosomal protein S19)
- Sgpl1 (sphingosine phosphate lyase 1)
- Slc11a2 (solute carrier family 11 (proton-coupled divalent metal ion transporters), member 2)
- Slc20a1 (solute carrier family 20, member 1)
- Slc28a1 (solute carrier family 28 (sodium-coupled nucleoside transporter), member 1)
- Slc4a1 (solute carrier family 4 (anion exchanger), member 1)
- Slc4a4 (solute carrier family 4 (anion exchanger), member 4)
- Slc7a1 (solute carrier family 7 (cationic amino acid transporter, y+ system), member 1)
- Smap1 (small ArfGAP 1)
- Spta1 (spectrin alpha, erythrocytic 1)
- Sptb (spectrin beta, erythrocytic)
- Steap3 (STEAP family member 3)
- Tiparp (TCDD-inducible poly(ADP-ribose) polymerase)
- Tmprss6 (transmembrane serine protease 6)
- Tpi1 (triosephosphate isomerase 1)
- Trf (transferrin)
- Tspan33 (tetraspanin 33)
- Tspo2 (translocator protein 2)
- Ttc7 (tetratricopeptide repeat domain 7)
- Ulk1 (unc-51 like kinase 1)
- Uros (uroporphyrinogen III synthase)
- Xpo7 (exportin 7)
- Zfp950 (zinc finger protein 950)
- Zfpm1 (zinc finger protein, multitype 1)

Set: MP_ABNORMAL_RETICULOCYTE_MORPHOLOGY
any structural anomaly of immature erythrocytes characterized by a meshlike pattern of threads and particles at the former site of the nucleus
Exact source: MP:0002424
